# dendritic microtubule

Organism: Drosophila melanogaster
Source: FlyBase phenotype annotations (phenotypic class, or the anatomical structure affected)

Genes whose perturbation gives this phenotype (1):
- Gmap (Golgi microtubule-associated protein): Gmap<EP491> PMID:40037351
